Organism: Homo sapiens
Source: Harmonizome dataset TargetScan Predicted Conserved microRNA Targets
Set type: microRNA
Association: target gene-microRNA associations predicted using conserved miRNA seed sequences
Measurement: association by computational motif search

Genes (1270):
VMP1, MBP, JAKMIP1, GOLM2, ULK2, HTR2C, ACAA2, MAPK10, LCP1, GALNT13, REEP1, COL12A1, HEPACAM, STEAP2, BMP6, LMBRD2, WWC3, SLC30A4, EPHX4, AIF1L, HMGXB4, CD96, GAS1, GSS, ITPRIP,
THSD7B, ZNF608, CAPN6, PTPN12, CHIC1, AQP11, ZNF148, MAPK4, SCML4, QDPR, KICS2, PNN, EPCIP, CSTF3, MTX3, ATMIN, SLC39A9, SEC13, OLFM3, MACF1, KCNJ2, SAP30L, NCMAP, SLC6A2, TRPS1,
RCOR1, RALGPS2, CUL5, SNIP1, MYB, PAPOLG, ACSL1, C1GALT1, SLC8B1, PPP1R13L, GLT8D1, MPC1, PDXK, RGS9, GLTP, FAM219B, FAM219A, CCNDBP1, RPS6KB1, PSMD5, LMNA, MYNN, PPP6R2, DZIP1, BTBD10,
RAVER2, TUBG1, CCT5, LMAN2L, ATP6V0E1, ZNF580, GZF1, MLLT3, CDK4, CNOT2, PPM1L, ADI1, SLC25A4, RLIM, SEC63, SEC61A2, FKBP1B, FAM91A1, MTPN, RHBDL3, ARNT2, BRD4, PALM2AKAP2, TMCC3, FAM174B,
ETF1, ASCL1, PIEZO2, EZH2, GAREM2, SPR, EVI5, MITF, ISG20L2, RCBTB2, HRH1, CSDE1, TOX, PHACTR1, SLC35F5, NOTCH1, USP9X, EMD, BCOR, DRD2, DIAPH1, SLC29A1, SLC6A12, PDE2A, TULP4,
SMIM43, PAPSS2, CRELD1, MARVELD2, WSB2, AP1M2, BACE1, TXNDC5, CD276, ERBB4, SH3PXD2B, ATP2B2, RAI14, RCC1L, XKR6, GK5, RAPGEF2, ERF, RBM24, ZKSCAN1, IPO4, JPH1, KIF1B, MYRIP, GRM1,
RBFOX2, NR4A2, ANKRD12, SIRT1, MREG, IPO11, MLLT1, ARPC5, PAPOLA, FAM13A, SLC36A1, TIAL1, MPHOSPH8, BCL2L11, IST1, CDYL, PARD3, MATN2, TMEM181, ST8SIA2, RBM39, GPD1L, ADAMTSL4, GPR137C, RIMBP2,
TXLNG, SLC35D1, SHROOM3, MOSPD1, MTCH2, AFF3, SCD, PAXBP1, NDC1, PIK3C2A, GPD2, AMPD3, ZFAND5, HPGD, DRP2, SENP1, OLFM2, NETO1, SOX9, THUMPD3, POLR2A, RERE, SGSM2, RAB3B, GRID1,
USP15, APBB2, ZNRF3, ICMT, CHMP2B, CDC42SE2, SLC71A2, CELSR3, NEUROD1, TENM1, GABPA, ETNK2, ARRDC4, PRLR, CEP19, MID2, SEMA6C, JAG1, MYOCD, FBXO22, ELOVL1, PDS5A, APH1A, SIPA1L1, WNK3,
DNAJC13, DLL1, SPTBN1, AMACR, MYO1C, CNOT6L, GPR158, MIER2, CCDC14, NEMP2, NUP58, ZMPSTE24, STRN3, LSM12, PEA15, NADK, DHX40, SLC4A7, FOXP1, PDGFRA, M6PR, CCDC80, ANKRD11, ALCAM, PDZD4,
ARK2N, RALGDS, RAB43, ARL5B, DIP2C, SCN9A, MIDEAS, NFAT5, POT1, RALA, MED12L, POLH, SPAG9, POFUT3, TMEM127, NUDT11, STX2, MED13, TRIM36, NRN1, ELAVL2, ADORA2A, AP1AR, SUMO3, ZNF605,
ROCK1, DAAM1, KCNMA1, EPB41L4B, PICK1, SPEN, TNS3, DCUN1D3, RYBP, SOX4, TANC2, EPHA7, RASGRP3, ZC3H6, DVL2, NAV3, ZKSCAN5, PRKG1, PRIMA1, MAP3K3, FLOT2, PRKAA2, PPP4R3A, ADAMTS9, NKX3-1,
ADCY5, ITSN1, SMAD2, EXOSC2, CALD1, EPS15, TMEM87B, ZSWIM6, SLC12A5, AP3B1, MYH9, ACACA, PAPPA, MMP2, CDK14, ZNF45, OSBP, NR3C2, MECP2, MTMR6, ATAD2B, WIPF2, NTM, ODR4, AK4,
TFDP2, ERC1, TRIM46, PDZD2, ARHGEF7, VPS4A, SH2B3, ST3GAL3, ITPR3, ZNF449, AHCYL2, DYNLT3, SPTY2D1, RASGRP4, ZNFX1, PITPNA, MACO1, MTDH, GRHL1, NDRG1, MBD6, FBXO11, CHP1, RASGRP2, ASAP1,
UBR5, AFF1, SMARCD1, FAM177A1, B4GALT6, SLC9A6, FBXO10, NFATC1, AK3, JPH4, PTBP2, RCC1, TCF3, OGFOD1, DPYSL2, API5, CAP1, SDCBP, OSBPL3, LASP1, PPARA, ENPP4, FHIP2A, ATF7IP, CNTN3,
LPIN1, ANKRD50, EPHA3, STIM1, CHSY1, SSR1, RARA, DNAJC1, ATP1B1, KCNJ6, NXPH2, GASK1A, VAT1, FIZ1, CNTN1, DUSP3, CNNM3, SOS1, DCTN4, SLC31A1, SLC31A2, AMOTL1, PTTG1IP, PHC1, CD8A,
KCNK10, ATF7, TRAFD1, ATP8A1, PITPNM3, CELF6, MDC1, FBXO42, SERINC1, SLC7A8, IL18BP, SLC10A7, NR3C1, CALCR, GSE1, SLC12A6, SRGAP3, DLST, FAT2, NLGN4X, USP14, NRP2, SLAIN2, HBP1, DMD,
ARIH2, TARBP1, SLC27A4, ZC3H4, MDN1, EIF2S2, ZNF503, HCN3, DESI1, TOR1AIP2, PDE4A, PCSK6, RAB27A, SLC4A8, FAM135A, SV2A, STT3A, PDCD6, NDFIP1, ANXA7, KCTD8, XPO7, FNBP1L, TDRD6, SNX6,
FRMD8, ARK2C, TNK1, VMA12, GRIA4, LCOR, SIRT6, RWDD4, CADPS, PLLP, EXTL3, FBXO30, ST18, SP3, LITAF, SNX1, MED15, SLC16A1, ERMP1, CPNE5, TMEM41A, MCUR1, OTUD1, NLGN4Y, RAB5B,
MECOM, PGM2, CHD1, UBE2B, NXT2, TXLNA, DMXL1, RING1, RAB34, SPATA13, NR2C2AP, ZNF706, KANK1, MYLIP, PTPN9, SNX18, TTC3, HIPK3, MTA2, ASPA, THAP2, ADISSP, SERTAD4, PIK3CA, SLC1A4,
RAD17, CRTAP, MAGT1, FKBP15, BLOC1S6, MTUS2, CBL, MAP2K4, ISY1-RAB43, TPM3, CNN3, RRBP1, TMEM168, EFCAB14, LRRC15, ZDHHC20, LIMCH1, PRKD1, MORC4, ATXN10, PIP4P1, PARP8, KDELR2, FAR1, CBLN4,
MTFR1L, TBKBP1, ALG2, TRIM9, SORCS3, SLC19A2, EPHB4, SMAD4, EDEM3, CD164, FOXQ1, COL4A1, ANXA11, POC1B-GALNT4, PTPN1, GALNT4, TJP2, LCORL, ZBTB43, RYR3, BBX, MINAR1, SRGAP2, MTR, IL11,
NANP, FAM120C, XYLT1, SORD, GMPPB, PCARE, FBXL18, ZFYVE27, ELK4, MARCHF8, LAMC1, HEATR1, MAPRE1, SEPTIN11, LSM10, ELOVL5, BMPR1B, SUCLG2, KLHL15, LHX6, PARP16, CCDC88A, MED26, RRS1, CHST1,
BTG2, ELAPOR2, SNCAIP, RELA, KLF4, UBE2L3, RPIA, CTNND1, GIT2, TMF1, SMARCAD1, GIGYF1, DESI2, VSIR, SPRY2, NAPEPLD, N4BP2L1, NFYA, MTCP1, EEA1, LINC02898, GCOM1, PLEKHH1, VPS37D, TDRP,
TRIB3, KLHL28, SIX4, WDR37, PI4K2B, SASH1, SFRP2, DENND1B, NALF2, TAL1, NOL4, CALN1, P4HA1, PPP1R10, RAB9B, MYCBP, ARHGDIA, FARP1, USP48, CAPN2, NDFIP2, AK2, CGGBP1, CHAD, GRIA2,
TTL, TNKS, SLC16A13, ABCC4, LYRM2, RAB11A, NHLRC3, SART3, SORL1, NFIB, CSRNP2, UBE3C, MBOAT2, TACC1, FBRSL1, SERTAD3, CHODL, GLI3, ELOC, KATNBL1, SHISA9, ZNF3, MATN1, TAF1, KCNH1,
NTRK2, RBMS3, FKBP1A, ATP7A, ZDHHC3, RYK, TMEM178B, IGDCC4, ELL2, TSHZ2, CNTNAP5, CELF3, S100PBP, PPP2R5E, DAP, MEX3C, C3orf38, LRRC7, RIC8B, MPZL1, OGFOD3, ARHGAP31, MARCHF7, SOX12, SRSF6,
TOR3A, CLDN11, ZCCHC24, SERINC2, CDR2L, PLSCR3, GGPS1, HOMEZ, COTL1, MYO10, TACC2, SEPSECS, VAMP3, MBLAC2, CELF1, CEP68, CRTC1, RYR1, RAD23B, CCDC117, POLR2F, BAZ2B, F11R, SEPTIN10, GAS2L1,
LRP6, NEK9, PTPN3, EML6, SLC15A4, E2F6, SLC50A1, WIPF3, WIPF1, NFIX, MACROD2, EYA4, RHOG, SH3RF3, DYRK1A, TSPOAP1, YIPF6, LPCAT3, LHX2, AFF4, YWHAQ, OSBP2, KANK4, MAPK14, FZD8,
KCNJ11, SSH1, SP1, BMP3, SLC35B2, LRRC57, TRIM14, PITPNM2, NHLRC2, PGRMC2, GPCPD1, OTUD3, MYO19, EGR2, TMEM134, SAR1B, RYR2, DENND4C, CACNB4, NUDT3, RDX, RNF144A, RPS10-NUDT3, NID1, SH3GLB1,
EXTL2, SNX4, HES7, ELAVL1, SPRY1, TIA1, ZC3HAV1, PHACTR2, RFFL, RBM20, ZFYVE21, PTPN23, ZNF219, CEBPG, SYNC, KCNK2, GAL3ST3, LETMD1, DDX6, CASC3, PTBP1, RHOU, EN2, NUDT4, ARHGAP32,
VANGL2, STAC, SCAMP2, ASB1, OTUD4, KDM2A, RREB1, FAM117A, CRY2, QKI, LCLAT1, RNF216, RBMS1, TEX261, DIP2B, PLEKHF2, ZSCAN18, STK38L, AP3M1, FLVCR1, SPTBN4, UBTD1, EYA2, SESTD1, PCGF3,
ZBTB40, MMD2, NOTCH2, TCTA, ANTXR1, CAMTA2, AHR, HDAC5, CABP2, PPFIBP2, EPN2, OSBPL11, SPINDOC, ZNF710, LRRC58, SRF, PRKAG2, TMEM263, MARK1, ANAPC7, VSNL1, ROCK2, CERS2, HSF1, SPARC,
PTGR3, KIAA1671, ATG2A, PTER, LIPE, FAM78A, MYH10, PRRT2, STOM, LRRC1, EFHD2, ASCC2, RALGPS1, PDE7A, TBC1D9B, TMED1, HOOK3, FAM222B, ZNRF1, THEM6, STAG2, SP2, KLHL24, RAB2A, ELMO1,
ARHGEF4, SORT1, ERBIN, JAZF1, IQGAP1, CCND2, HOXC11, NCKIPSD, RUBCN, NEURL1B, UGGT1, PRPF40A, CRK, OSBPL6, DPF2, PNPLA2, ZMYM3, MTF1, ITGA7, WAPL, KIF3B, ADGRA2, TOB2, B4GALT1, LMF2,
LRIG1, CASK, XPO4, PFKFB2, CREB1, ZFP36L2, BACH2, AKAP19, PLXNB2, FRMD4A, MOB1B, SUSD2, DICER1, OPA3, ZBTB7B, TPD52L2, RFX1, KCNK3, JUN, ZNF292, LPP, LUZP1, CLCN6, CDK13, SLC44A5,
LEMD3, PER3, CPT1A, MOCS1, HPCAL4, CFL2, CES3, TBC1D30, KLHL17, GNS, ANTXR2, HDAC4, SIGMAR1, FSTL4, HEPHL1, TMEM129, TNFAIP3, PABIR2, BCL2L13, PSKH1, ESYT2, CCDC6, DCAF12L1, LYSMD3, TSN,
PTBP3, FOXO4, TET1, PEG3, MARCKSL1, ZDHHC8, SERP1, ASB8, ADIPOR2, SREK1, DIS3, CRHR1, TMEM267, CACNB2, CACNA1B, AKT1S1, SEMA4B, LRP1, NEGR1, DYNC1LI2, DPYSL5, PCGF5, TJP1, RAP2A, GLCE,
C4orf46, NEMP1, STARD8, LDLRAD2, IFFO2, ZNF592, MIEF1, ZBED4, VANGL1, ABCA2, PDE7B, DUSP15, TTC39A, PLAGL2, FOXL1, ZMAT3, GSC, GPR85, JADE1, USP2, GGA1, ASAP2, CTNS, PLXNA3, HYCC2,
PRTG, MYRF, SLC16A14, GNPDA2, FHIP1A, RIMKLA, TEAD1, FNDC10, TMEM109, RASGEF1A, WDFY1, PADI2, TTC9, VAMP2, TMEM198, ZCCHC3, BTRC, SLCO2B1, INF2, NFATC4, WASF2, MKLN1, CSNK1G1, SMARCC1, EBF3,
CCDC50, RXRA, CDK18, TNS1, RRAGD, CDK6, IDE, SAMD4B, CRCP, ZNF81, JAKMIP3, PURA, ANGEL1, CDC14B, LARP1, KCNE5, EDEM1, SEMA6D, KLF16, ANKRD13A, PRRC1, YEATS2, LIMS1, DLG4, PRICKLE2,
ZSWIM5, MOB3B, LPCAT2, GGA2, ZNF516, CHST11, RICTOR, UBFD1, XPR1, RHOQ, LRFN1, NACC1, ANKFY1, EMB, GDAP2, CXADR, THOP1, NMT1, CGN, RNF8, SELENOI, PCYOX1, MTMR12, PPM1F, MAP1B,
DCC, MAP7, ARFGEF3, GUCD1, CTDSPL, STN1, KIAA1755, ADAT2, ZBTB47, USP24, HIP1R, BCL11B, APBA1, JMJD6, RANBP10, ZBTB39, STK4, MYORG, SPECC1L, TENT4B, THRB, EBF1, VCF1, PURB, GALNT10,
TGM2, RAVER1, RBM33, KDM5A, ZDHHC7, L1CAM, TOM1, GJC1, ADCY1, ARB2A, RAPGEF6, AMMECR1, GXYLT1, SURF4, IKZF1, TUB, MEF2A, SAMD4A, MYADM, OTUB2, MMP16, EYA3, LARP4B, RASSF8, TMEM248,
BAHD1, UACA, DNAJB12, QSER1, CTDSP2, NWD2, CORO2A, RAB14, DHCR24, JADE2, MGA, RAPGEF1, NHSL3, CREB3L2, MAP3K2, IL6R, AKT2, ZNF507, CRTC3, PTPRD, RECQL5, SLC1A7, PANK1, NR1D2, FAM135B,
EIF4EBP2, TRAF6, CDC73, PLEKHM3, UBE2W, CERT1, SETBP1, BPNT2, POLR3G, TLL1, GATAD2A, PAQR8, SSTR1, PLEKHA6, SLC48A1, PRR14L, NR5A2, BRWD3, TBC1D13, CEP350, GNA13, MFAP3, ZBTB41, SEMA6A, AAK1,
GRIN3A, SNX30, ARPP19, KPNA6, ETV1, C1orf21, CREBRF, STX17, NPLOC4, DDHD1, FZD5, CACNA2D2, DCAF10, HIPK1, USF3, RRM2B, ST8SIA1, STRN, DNAAF9, RAP2B, YOD1, NAV1, FBXO28, ZCCHC14, FAM199X,
TMEM184B, MID1, KLF13, MTMR3, KCNA1, AGPS, UBE2G2, KLHL42, RIMS3, CLASP1, TRAM2, KIAA0408, HLF, PLCXD3, ZDHHC17, CCNT2, C2orf68, ZNF445, SCN4B, FOXN3, CUX1, ETS1, KCNJ12, VPS37B, SLC27A1,
SGCD, SUSD6, USP13, ETNK1, C11orf87, VDR, TENT5C, MLLT6, L2HGDH, SAMD12, C21orf91, ABR, ECE1, ALG9, RBM8A, SBK1, IKZF4, PPARGC1B, LIN28B, KLF6, CDON, FAM53B, SHISA6, SMC1A, SNX9,
NEXMIF, STIMATE, NFASC, STAT3, PDE4D, HELZ, NAV2, TRAF3, PFKFB3, STK35, ETV6, THSD4, KLF12, DPY19L3, KCTD12, CALU, HIPK2, ITPRIPL2, CHD5, DCP1A, IRAK3, IPCEF1, MYO5A, PMEPA1, FGF2,
YPEL2, NACC2, CCSAP, DSEL, EIF5, SEMA5A, UCK2, AMER1, NOL4L, ZHX3, AGPAT3, PLXNA2, BEND3, UNC119B, GATAD2B, RNF41, RIMS4, MTURN, SFMBT2, SLC46A1

Gene set: hsa-miR-3714
Link: http://www.targetscan.org/cgi-bin/targetscan/vert_70/targetscan.cgi?mirg=hsa-miR-3714
